Kinome_3522
Homo sapiens, DSigDB

Evidence: kinase inhibitor profiling, Roche panel

Targets (6):
- FLT3 (fms related receptor tyrosine kinase 3): Ki 1.25893 nM
- KDR (kinase insert domain receptor): Ki 1.0 nM
- CSF1R (colony stimulating factor 1 receptor): Ki 5.01187 nM
- FLT4 (fms related receptor tyrosine kinase 4): Ki 12.5893 nM
- KIT (KIT proto-oncogene, receptor tyrosine kinase): Ki 1.58489 nM
- FLT1 (fms related receptor tyrosine kinase 1): Ki 0.630957 nM
